Broad metacarpal epiphyses
Homo sapiens, Human Phenotype Ontology gene annotations

Increased side-to-side width of the metacarpal epiphyses.

Identifier: HP:0006146
Synonyms: Broad end part of long bone of hand
Parent terms: is a Abnormal metacarpal epiphysis morphology

Genes with this phenotype in their diseases (1):
- IHH (Indian hedgehog signaling molecule): brachydactyly type A1 (OMIM:112500)
